# Adenocarcinoma

Organism: Mus musculus
Source: miEAA, miRWalk Diseases mature

microRNAs (4):
mmu-miR-429-3p mmu-miR-200c-3p mmu-miR-200a-3p mmu-miR-200b-3p
